Organism: Homo sapiens
Source: DISEASES (Jensen lab), knowledge channel; confidence from 1 to 5

Genes annotated directly (1):
- SMARCAL1 (SNF2 related chromatin remodeling annealing helicase 1): confidence 5, MedlinePlus

Term: Schimke immuno-osseous dysplasia
A spondyloepiphyseal dysplasia characterized by short stature with hyperpigmented macules, unusual facies, proteinuria with progressive renal failure, lymphopenia with recurrent infections, and cerebral ischaemia. It has material basis in mutations in the SMARCAL1 gene.
Identifier: DOID:0060490
Synonyms: immunoosseous dysplasia Schimke type; Schimke immunoosseous dysplasia; Schimke syndrome; SIOD; SMARCAL1-RELATED DISORDER; spondyloepiphyseal dysplasia - nephrotic syndrome
Parent terms: is a autosomal recessive disease; is a spondyloepimetaphyseal dysplasia; is a nephrotic syndrome; is a arteriosclerosis; is a primary immunodeficiency disease; is a pulmonary embolism
